Organism: Homo sapiens
Source: GenCC gene-disease validity submissions

Genes (1):
- ATP6AP2 (ATPase H+ transporting accessory protein 2): limited (x-linked, Ambry Genetics); moderate (x-linked, Genomics England PanelApp); limited (unknown, Labcorp Genetics (formerly Invitae)) PMID:20629132 PMID:23595882; supportive (x-linked, Orphanet) PMID:23595882; 1 more

Disease: X-linked parkinsonism-spasticity syndrome
Identifier: MONDO:0010482
